# corneal disease

Organism: Homo sapiens
Source: Harmonizome dataset DISEASES Experimental Gene-Disease Association Evidence Scores
Set type: disease
Association: gene-disease associations by integrating evidence from experimental studies
Measurement: genetic association by data aggregation from genome-wide association and other genetic association studies

Genes (25):
LRRK1, TCF4, FOXO1, IBTK, FNDC3B, COL5A1, LPAR1, LINC02692, COL8A2, TJP1, ADAMTS6, GLT8D2, TMEM248, SMAD3, ARID5B, COL4A3, MAP3K19, CHSY1, VKORC1L1, KCNMB2, NR3C2, PTPRG, UBXN4, BHLHE40, PPP3CA
